MP_ABNORMAL_ERYTHROCYTE_PHYSIOLOGY
Mus musculus, MSigDB 2026.2.Mm, Mammalian Phenotype Ontology

aberrant measurable or observable characteristic related to the function of or processes in the cells in the blood that carry oxygen, red blood cells

Exact source: MP:0003656

Members (51):
- Sgms2 (sphingomyelin synthase 2)
- Bpgm (2,3-bisphosphoglycerate mutase)
- Atp4a (ATPase, H+/K+ exchanging, gastric, alpha polypeptide)
- Rhd (Rh blood group, D antigen)
- Trpc2 (transient receptor potential cation channel, subfamily C, member 2)
- Nckap1l (NCK associated protein 1 like)
- Man2a1 (mannosidase 2, alpha 1)
- Steap3 (STEAP family member 3)
- Slc29a1 (solute carrier family 29 (nucleoside transporters), member 1)
- Klf1 (Kruppel-like transcription factor 1 (erythroid))
- Picalm (phosphatidylinositol binding clathrin assembly protein)
- Tpi1 (triosephosphate isomerase 1)
- Abcb6 (ATP-binding cassette, sub-family B member 6)
- Dmtn (dematin actin binding protein)
- Ppp1r15a (protein phosphatase 1, regulatory subunit 15A)
- Fech (ferrochelatase)
- Unc93b1 (unc-93 homolog B1, TLR signaling regulator)
- Tspo2 (translocator protein 2)
- Slc4a1 (solute carrier family 4 (anion exchanger), member 1)
- Prkag1 (protein kinase, AMP-activated, gamma 1 non-catalytic subunit)
- Add2 (adducin 2)
- Vps13a (vacuolar protein sorting 13A)
- Abcg5 (ATP binding cassette subfamily G member 5)
- Cd59a (CD59a antigen)
- Kcnn4 (potassium intermediate/small conductance calcium-activated channel, subfamily N, member 4)
- Slc11a2 (solute carrier family 11 (proton-coupled divalent metal ion transporters), member 2)
- Nfe2l2 (nuclear factor, erythroid derived 2, like 2)
- Bnip3l (BCL2/adenovirus E1B interacting protein 3-like)
- Rhag (Rh associated glycoprotein)
- Cd24a (CD24a antigen)
- Spta1 (spectrin alpha, erythrocytic 1)
- Nmnat3 (nicotinamide nucleotide adenylyltransferase 3)
- Slc12a4 (solute carrier family 12, member 4)
- Aqp9 (aquaporin 9)
- Prkab1 (protein kinase, AMP-activated, beta 1 non-catalytic subunit)
- Pfkm (phosphofructokinase, muscle)
- Ank1 (ankyrin 1, erythroid)
- Pklr (pyruvate kinase liver and red blood cell)
- Ampd3 (adenosine monophosphate deaminase 3)
- Uros (uroporphyrinogen III synthase)
- Exoc6 (exocyst complex component 6)
- Gpi1 (glucose-6-phosphate isomerase 1)
- Nek1 (NIMA (never in mitosis gene a)-related expressed kinase 1)
- Eif2ak1 (eukaryotic translation initiation factor 2 alpha kinase 1)
- Rasa3 (RAS p21 protein activator 3)
- Mfsd2b (MFSD2 lysolipid transporter B, sphingolipid)
- Piezo1 (piezo-type mechanosensitive ion channel component 1)
- G6pdx (glucose-6-phosphate dehydrogenase X-linked)
- Prkaa1 (protein kinase, AMP-activated, alpha 1 catalytic subunit)
- Lcat (lecithin cholesterol acyltransferase)
- Sptb (spectrin beta, erythrocytic)
